nuclear chromosome segregation
Xenopus laevis, Gene Ontology annotations

The process in which genetic material, in the form of nuclear chromosomes, is organized into specific structures and then physically separated and apportioned to two or more sets. Nuclear chromosome segregation begins with the condensation of chromosomes, includes chromosome separation, and ends when chromosomes have completed movement to the spindle poles.

Identifier: GO:0098813
Parent terms: is a chromosome segregation
Child terms with annotated genes: sister chromatid segregation (27); meiotic chromosome segregation (11); spindle elongation (2); metaphase chromosome alignment (21)
Aspect: biological process
Evidence codes: IEA electronic annotation

Genes annotated directly: acts upstream of or within, IEA (5):
espl1.S, ncapd3.L, ttk.S, wapl.L, wapl.S

Further genes annotated to more specific terms (43):
aurka.L, aurka.S, aurkb.L, aurkb.S, bag6.L, bag6.S, bccip.L, c4h1orf146.L, cenpe.L, cep57l1.L, champ1.S, cul3.L, cul3.S, eml4.S, hormad1.S, kif2c.S, mre11.L, nbn.L, ncapd2.S, ncapg.L, ncaph.L, ncaph.S, ndc80.L, ndc80.S, nsl1.L,
rad50.L, rad50.S, ran.L, rbbp8.L, sack1d.L, seh1l.L, seh1l.S, sgo1.L, sgo2.L, sgo2.S, ska3.L, smc4.L, spata22.L, spdl1.L, spdl1.S, spice1.L, syce2.L, znf207.S
